microRNA set: Il6
Species: Mus musculus
Database: miEAA, TransmiR Transcription factors precursor

microRNAs (1):
- mmu-mir-223
